Disease: Joint laxity
Species: Homo sapiens
Database: DisGeNET, all sources
UMLS: C0086437
Class: Pathologic Function

Score 0.3 or more (3):
COMP, ZNF469, CHST14

Score 0.1 to 0.3 (221):
ACTA1, AGA, ACAN, ARF1, ATP6V1B2, ATP6V1E1, ATP7A, ATP7B, BGN, BRAF, C1R, C1S, CBL, CFL2, CHAT, COL1A1, COL1A2, COL5A1, COL5A2, COL6A1, COL6A2, COL6A3, COL12A1, COL13A1, CREBBP,
DDX3X, DNMT3A, DPAGT1, DPYD, ATN1, EFNB1, ELN, EP300, BPTF, FBN1, FLNA, FLNB, FMR1, GALNS, GATA1, GFPT1, GLB1, GRIA3, GTF2I, HNRNPH2, IARS1, IGHMBP2, ITGA7, KCNH1, KCNJ2,
KIF22, LIMK1, LRP5, SMAD3, MAP1B, MRE11, MTM1, MYL2, MYO9A, NONO, NOTCH2, NOTCH3, NPR2, OCRL, ORC1, ORC4, OTX2, PAX2, SERPINF1, PIK3CA, PIK3R1, PLAGL1, PLOD1, PMM2, PPP1CB,
PPP2R1A, PTPN11, PYCR1, ALDH18A1, RAC1, RET, RFC2, RMRP, RPS6KA3, RYR1, SET, SKI, SLC6A8, SLC6A9, SLC18A3, SLC25A1, SNAP25, SON, STAT3, VAMP1, SYT1, TAF1, MAP3K7, TGFB3, TGFBR1,
TGFBR2, TNXB, TPM2, TPM3, TRPS1, SLC35A2, KDM6A, CLIP2, WNT1, YY1, KMT2D, GAN, USP9X, CDC45, LTBP4, CUL4B, CDK13, DCHS1, EED, HERC1, BAZ1B, HACD1, TRIP11, TRIP4, CHST3,
ADAMTS2, GTF2IRD1, NCOR1, CUL7, AMMECR1, MED12, GNE, MAMLD1, FARSB, TUBB3, SEC23A, FBLN5, ARFGEF2, SRCAP, TLK2, PRDM5, POLR3A, IL1RAPL1, MAN1B1, B4GALT7, PUF60, DHX30, KDM1A, SPART, POGZ,
KDM6B, EXOC6B, NEDD4L, MED13L, ADNP, TGDS, ATP6V0A2, RAB3GAP2, SIN3A, TCTN3, FBXL3, B3GAT3, TBL2, CYFIP2, DCPS, GMPPB, EFEMP2, NSDHL, MLXIPL, PIGP, MAP3K20, BCL11A, RIN2, GTPBP2, PHIP,
FKBP14, SOBP, TENT5A, IFT122, NGLY1, ERMARD, TMEM165, CCDC47, HYMAI, SELENON, GATAD2B, ARID1B, WDR35, WDR19, SLC5A7, FKBP10, XYLT1, P3H1, IRF2BPL, NSD1, PORCN, DDRGK1, COLEC11, FAT4, SLC2A10,
ANTXR1, PHF6, ALG2, CREB3L1, SLC39A13, PIGS, IFT43, CANT1, B3GALT6, SYT2, DNAJC21, B3GLCT, VPS13B, TMTC3, UBR1, ALG14, STAC3, CHAMP1, KANSL1, HEPHL1, AGRN
